Organism: Gallus gallus
Source: Gene Ontology annotations
Aspect: biological process
Evidence codes: IBA biological aspect of ancestor; IEA electronic annotation

Genes annotated directly (3):
- CADPS2 (calcium dependent secretion activator 2): involved in, IEA
- RPH3A (rabphilin 3A): involved in, IEA
- SV2A: involved in, IBA; IEA

Genes annotated directly: involved in, IBA (10):
- A0A8V0Y343
- RIMS1 (regulating synaptic membrane exocytosis 1)
- OTOF (otoferlin)
- SNAP29 (synaptosome associated protein 29)
- SNAP25 (synaptosome associated protein 25)
- RIMS3 (regulating synaptic membrane exocytosis 3)
- UNC13A (unc-13 homolog A)
- RIMS4 (regulating synaptic membrane exocytosis 4)
- LOC415414 (unc-13-like)
- RIMS2 (regulating synaptic membrane exocytosis 2)

GO term: synaptic vesicle priming
A process that converts synaptic vesicles to a state of competence for calcium triggered fusion with the active zone membrane by bringing the two membranes into very close proximity. Priming typically (but not always) occurs after docking (Jahn and Fasshauer, 2012). Primed vesicles are also capable of spontaneously fusing with the active zone membrane.
Identifier: GO:0016082
Parent terms: is a protein-containing complex assembly; is a exocytic process; part of synaptic vesicle exocytosis
